Organism: Homo sapiens
Source: DisGeNET, all sources
Class: Disease or Syndrome

Score 0.3 or more (5):
COL8A2, ZEB1, TCF4, SLC4A11, AGBL1

Score 0.1 to 0.3 (5):
PTPRG CFH LAMC1 KANK4 GATD1

Score below 0.1, mostly text-mined (84):
CLU TGFBI LOXHD1 OVOL2 DMPK FN1 NFE2L2 PITX2 SNAI1 MMRN1 ACTB PARP1 APEX1 APOE FAS FASLG ATP1B1 BDNF CDH1 CDH2 CDKN1A CDKN2A COL8A1 COX8A CRMP1
NQO1 DMTN ETS1 FEN1 FGF7 FGF9 FGFR3 GABPA GPR35 HLA-DRA IFNG IGHG1 IL17A KRT7 LIG3 MBNL1 PIK3CA PIK3CB PIK3CD PIK3CG RAD51 SAA1 CCL21 SELE SOD3
TF TGM2 TNR TP53 UTRN XRCC1 CUL3 DENR MFN2 DNM1L MBNL2 AKAP13 PARK7 DICER1 DAPK2 VSX1 NOX4 CHDH PBK KIF13A PINK1 NEIL1 ZNF469 ARHGAP18 SBK1
MIR199B MIR29B1 MIR29B2 CCR2 FECD2 MIR1236 TCF4 FECD7 LOC105378949

Disease: Fuchs Endothelial Dystrophy
UMLS: C0016781
